hydroxystilbamidine
Homo sapiens, Probes & Drugs

Targets (10):
- RAD52 (RAD52 DNA repair protein): biochemical pActivity 6.15
- TIMM10 (translocase of inner mitochondrial membrane 10): biochemical pActivity 5.16
- MAZF: biochemical pActivity 5.32
- MAPT (microtubule associated protein tau): biochemical pActivity 4.55
- SKA: biochemical pActivity 5.09
- TIMM23 (translocase of inner mitochondrial membrane 23): biochemical pActivity 5.19
- POLB (DNA polymerase beta): biochemical pActivity 5.05
- NPSR1 (neuropeptide S receptor 1): biochemical pActivity 4.9
- UBE2N (ubiquitin conjugating enzyme E2 N): biochemical pActivity 5.5
- KDM4E (lysine demethylase 4E): biochemical pActivity 4.55
